Organism: Homo sapiens
Source: Human Phenotype Ontology gene annotations

Genes with this phenotype in their diseases (2):
- SDHAF2 (succinate dehydrogenase complex assembly factor 2): pheochromocytoma/paraganglioma syndrome 2 (OMIM:601650)
- SDHD (succinate dehydrogenase complex subunit D): pheochromocytoma/paraganglioma syndrome 1 (OMIM:168000)

Phenotype: Glomus tympanicum paraganglioma
Identifier: HP:0006715
Synonyms: Tympanic nerve tumor; Tympanic nerve tumors; Tympanic nerve tumour; Tympanic nerve tumours
Parent terms: is a Paraganglioma of head and neck
